# purine nucleoside triphosphate catabolic process

Organism: Gallus gallus
Source: Gene Ontology annotations
Aspect: biological process
Evidence codes: IBA biological aspect of ancestor

The chemical reactions and pathways resulting in the breakdown of purine nucleoside triphosphate, a compound consisting of a purine base linked to a ribose or deoxyribose sugar esterified with triphosphate on the sugar.

Genes annotated directly (1):
- ITPA (inosine triphosphatase): involved in, IBA

Further genes annotated to more specific terms (2):
NUDT15 SAMHD1

Identifier: GO:0009146
Synonyms: purine nucleoside triphosphate breakdown; purine nucleoside triphosphate catabolism; purine nucleoside triphosphate degradation
Parent terms: is a purine nucleoside triphosphate metabolic process; is a nucleoside phosphate catabolic process
Child terms with annotated genes: purine deoxyribonucleoside triphosphate catabolic process (2)
